# abnormal microglial cell activation

Organism: Rattus norvegicus
Source: Rat Genome Database, Mammalian Phenotype annotations

any anomaly in change in morphology and behavior of a microglial cell resulting from exposure to a cytokine, chemokine, cellular ligand, or soluble factor, during the maturation to the fully active phagocytic form

Genes whose perturbation gives this phenotype (1):
- Atm (ATM serine/threonine kinase): PMID:28007901

Identifier: MP:0010762
Parent terms: is a abnormal microglial cell physiology
Child terms with annotated genes: increased microglial cell activation (1)
